Compound: CARCININE
Species: Homo sapiens
Database: Probes & Drugs

Targets (6):
- LMNA (lamin A/C): biochemical pActivity 5.8
- CYP2D6 (cytochrome P450 family 2 subfamily D member 6 (gene/pseudogene)): biochemical pActivity 4.75
- CYP3A4 (cytochrome P450 family 3 subfamily A member 4): biochemical pActivity 4.4
- TSHR (thyroid stimulating hormone receptor): biochemical pActivity 4.6
- AMPC: biochemical pActivity 4.55
- HRH3 (histamine receptor H3): cellular pActivity 6.53
